Gene list: UCHL5
Species: Homo sapiens
Database: Harmonizome dataset Pathway Commons Protein-Protein Interactions
Description: ubiquitin carboxyl-terminal hydrolase L5.  (NCBI Entrez Gene Database, 51377)
Link: http://www.ncbi.nlm.nih.gov/gene/51377
Set type: interacting protein
Association: protein-protein associations from low-throughput or high-throughput protein-protein interaction data
Measurement: association by data aggregation

Genes (849):
MORF4L1, ARID1A, ECHS1, CYB5B, IVL, NFKB2, RANBP2, GNB3, CLINT1, BRD8, HSPA2, TPI1, SUMO1, BCAS2, ANAPC7, MAP2K4, PRDX6, ACIN1, BZW1, KPNA1, KIF4A, AP3B1, SRP54, ANXA7, SRP68,
HAUS7, PURA, AKAP8, RPL22, CCT8, GATAD2B, PRDX2, DDX19B, PELP1, CDSN, PCBP1, CAPZA1, FUS, EIF3I, NCOR2, CNOT1, COPS5, DCTN1, HSPA8, TTK, PSMA7, BABAM1, KRT78, TRIM28, API5,
SRPRB, STAG1, RFX1, INTS1, UBC, EEF1A1, RANGAP1, RPL3, PFKP, GPS2, KIF11, TUBGCP2, TAF5L, SND1, SRSF5, EPPK1, RBBP5, SF3A3, RFC3, CLASP1, EHMT1, COPS3, SRSF2, PDLIM7, BUB1B,
LDLRAP1, ETF1, TLN1, GOLGB1, PRP4K, PAIP1, ADRM1, RBBP7, KRT19, POLR3D, NDC80, SEC23A, GSPT1, DDX21, PSMD14, NUF2, EXOSC6, ACTB, IK, CHERP, INO80, TUBA1C, CNOT12, NUDC, PSMC5,
PLRG1, DUSP14, CCNB1, RPL12, EIF4A1, BCLAF1, TMPO, DOCK2, ENAH, USP48, PHGDH, UNC45A, NCAPH, PCNT, DDX39B, HIC2, ANAPC1, DDX47, EXOC5, EIF5B, EXOC1, SF3B1, EIF1B, CCT2, ANLN,
SCRIB, PRPF6, VPS36, PRPF8, PSMB4, HNRNPA1, KDM1A, TUBA4A, CTTN, FANCI, RPL4, SF3B4, DDX5, HNRNPK, PSMD6, TXNL1, DDX6, KRT26, HSPB1, SNW1, PRDX1, PSMA1, WIZ, RBMX, NUP153,
BZW2, SNRPA1, SNAPC4, HUWE1, SMC1A, GEMIN6, KIF21A, PSMC4, RTCB, PRKAG1, SMARCC1, FTL, YLPM1, CYB5A, SMARCC2, DDX46, RPS13, TPX2, NUCLEOLIN, CDC73, SYMPK, NONO, EXOC4, PABPN1, EIF2S2,
MATR3, GMPS, CDC5L, IQGAP1, HSP90B1, NACA, CCT5, COPG1, TRIM63, PSMD4, HIP1R, HNRNPH1, SMC2, PSMB5, RUVBL1, TUBB4B, RBM10, ACTN4, CDC23, GTF3C2, MPP2, XPO5, ZC3HC1, KCMF1, EXOC2,
GTF3C1, CARD10, CSE1L, CPSF7, IPO7, NSUN5, ARCN1, TRIM55, CALM1, DDX42, SUMO2, NR2F6, MYBBP1A, EFTUD2, NCAPD2, PTPN2, USP14, INO80E, GCN1, CNOT10, KIF27, TUBG1, EXOC3, SRSF4, BLM,
RPL13, EIF3E, KRT6B, RBM45, ANXA11, CDK9, TXN2, VPS33A, POLE, FLG, NRG1, APOA1, RPS6KA4, RPL19, KPNA2, MMP2, EXOC7, NUP155, DDX1, CSK, TRIP13, RBM4, CTNND1, BTAF1, EHD4,
HNRNPM, ACTR5, RAVER1, EDC4, TCP1, H4C6, TRIM27, FIP1L1, SF3B3, MCRS1, EPS8L2, PABPC1, EIF3L, TRIM46, GATAD2A, RPS19, RAD23A, MAP2K2, HSPA5, EIF4A2, ERCC6L, EIF2D, YBX3, PARP4, APOB,
SMARCB1, PSMB6, STAT3, EWSR1, KRT1, SETX, GTPBP1, NIBAN2, STAG2, AHNAK, SMC4, CCNT1, PSMC2, SPTAN1, ABCF3, MAD1L1, FANCD2, SNRNP200, XRN2, SMARCD1, ITPK1, GEMIN4, NCOR1, GULP1, ELF2,
PKN2, SFPQ, CTSD, EIF3H, PTBP3, RPL7A, TOX4, ILF3, EBNA1BP2, PLA2G2A, CHD7, KPNB1, AQR, DNM1L, PKP3, PUF60, ILK, SENP3, YY1, ECPAS, S100A7, SRP19, ELP1, DTYMK, PSME4,
ATRX, PDCD6IP, HSPD1, RACGAP1, PKP1, CUL1, AFG2A, DIDO1, KANSL1, ASPRV1, VRK1, LMNA, PRPF19, MAP2K3, PHLPP1, YWHAZ, TBL1XR1, UMPS, PSMA6, DDX41, KRT73, CCT4, RXRB, PAK1, TRIP12,
PSMC1, ARF5, TAF12, TRIM54, MSH2, CDKN2AIP, SMARCA5, TAF15, EXOSC10, SIN3A, PNP, SUPT16H, LRRC40, ADNP, CASP14, PWP1, ARGLU1, TWF1, RAD51AP1, PARVA, TFPT, BRIX1, TUBB1, SNX12, TARDBP,
WDR5, TANC2, TPR, FTH1, MAP7, SMC3, CHD4, SEC24C, GTPBP4, DNAJA1, SNRNP40, TUBB3, CDK12, UBE2N, HBB, DHX8, SRRM2, TRUB1, RAD23B, DSC1, RBM39, EEFSEC, SMAD7, SEC23B, TUBGCP3,
INTS6, HNRNPF, NUP160, HSP90AB1, TUBB, DEPDC7, TUBA3E, BUB1, THRAP3, OLA1, ATR, EPB41L3, SDF4, APBB1IP, U2SURP, SNRPA, ACTR2, FUBP1, RAD50, MED4, CHD1L, SRSF6, CKAP5, PPP1CA, DYNC1H1,
MBD3, HNRNPR, RBM17, SUPV3L1, RFC2, CTNNA1, BCL7C, ANXA4, RPS14, COPB1, SRSF11, EIF2S3, APP, RAB7A, DHX9, USP39, DMWD, DMAP1, SEM1, KRT12, DRG1, PIK3R4, NPM1, CBX7, THOC1,
CSTA, YEATS4, SF3B2, SYNCRIP, RPL31, RNF17, SF3A1, PCF11, ACTR1A, DDB1, HSPA6, HTATSF1, TAOK1, MSH6, DCTN2, SRP72, PRDX3, PKM, TREX2, PSMD2, USP12, HNRNPU, EEF1G, COPS6, SMN2,
ARG1, INO80C, ERCC1, ECT2, ARHGEF1, HBS1L, ILF2, TNFAIP2, PCBP2, SMAD2, MLKL, GAPDH, YWHAE, RPS18, ELAVL1, RBM7, PSMD3, TLN2, SMARCAD1, MAGEE2, SNRPD1, PJA1, KRT10, SRSF3, ROCK2,
CPSF3, POLD1, DIAPH1, PPM1D, KIFBP, THOC2, MYH9, SEH1L, TXN, NUDT21, DSP, TIAL1, KIF2C, SNRPE, BAZ1A, EIF4A3, UBA5, UBE2M, RALY, XPO6, ZNF326, USP10, PSMD13, COPA, MDN1,
AFG2B, SEPTIN7, NFIC, SCAF8, DSC3, CWC15, CDK3, PTBP1, SMAD3, RPL23A, HSP90AA1, RFFL, SMARCA2, MLH1, RING1, RIF1, TAF9, IDE, DNM2, FAF1, DDX23, EIF2B4, SREK1, PSMB7, DYNC1LI1,
COPG2, GNAS, PSMA5, SPEN, USP24, PSMA4, HDAC1, G3BP2, HDAC2, WRNIP1, INTS8, GTF3C4, SET, SRXN1, SERPINB5, LIMS1, HBA2, DPF2, TMOD3, USP28, HNRNPA0, KNL1, MRE11, PARP1, HNRNPC,
PSMB2, AURKA, NF1, IPO5, CPSF1, TNPO1, LAS1L, SART1, PPFIA1, UBE2Q1, RIOK1, CPSF2, WDR20, HIRA, NSF, MORF4L2, SCYL2, POTEE, ANP32E, HNRNPD, S100A16, MED12, PSMB3, PSMD7, UBN1,
RPS3, KRT9, ANAPC2, RPL8, RPS6KB2, RNF130, U2AF2, EHD1, PRPF40A, UPF2, CDK1, RBM14, ANP32B, NACC1, GSDME, PSMA2, RGPD6, RBBP4, DOCK1, RAD21, DIAPH3, CFL1, POF1B, NUP107, EIF3B,
SKIC8, PTBP2, YTHDC2, LRRC47, PBRM1, MTREX, ORC2, SUGT1, HNRNPAB, STK24, CDC16, NUP93, ANXA8, PSMD8, UBE2S, SEPTIN9, SNRNP70, CAP1, LRRC1, INTS13, HSPA1B, PUM1, LUC7L2, PSMD12, FERMT1,
DNAJC13, INO80B, SHC1, TUFM, PHLPP2, WDR18, MELK, MTA2, STAB1, CAND1, PSMA3, RPL36, LRWD1, FHOD1, BRD4, SERPINB3, METTL13, GNA14, COPB2, ZBTB7C, BRD7, CAPG, DYNC1LI2, ZNF638, PUM2,
UPF1, POLR2A, SFI1, WDR33, VPS33B, HLTF, LENG9, MAP2K7, VIM, NOLC1, PSMD10, RFC5, CSTF3, KHDRBS1, EIF2S1, NELFCD, RAE1, S100A14, SPTBN1, ARHGEF2, INTS12, WAPL, ACTR8, XRCC6, NIPBL,
KRT28, HSPA12A, PICALM, NAT10, ERAL1, PFN1, CPNE3, ABCF1, RNF32-DT, MTA3, U2AF1, SMCHD1, SNRPB2, HNRNPA3, SNUPN, WDR48, EEF2, THAP1, POLR2E, TRMT1L, HDLBP, PSMC6, PARVB, RUVBL2, BUB3,
GSTM3, ACTC1, PNN, RCOR1, SMARCE1, GTF3C5, ARFIP1, EIF4G2, RAD18, POLR3E, CDC20, CHD8, NR2C2, CDC27, PELO, ARAP1, PSMC3, ACTG1, DHX15, NFRKB, SNRPD3, SERPINB12, CCT3, KRT80, RPL24,
MARK2, AURKB, CCT6A, RBCK1, NR2F2, LMO7, NUP37, SHROOM3, SHOC2, PAK4, PSTPIP2, PRPF3, NBN, DDX17, ETV6, CCT7, GTF3C3, PLEC, POTEF, DOCK5, MYO15B, AP1B1, TRRAP, SF3A2, PRKDC,
SRSF1, SEC31B, TUBGCP4, DDX39A, MED12L, IPO9, SRRM1, INTS3, RFC4, MED16, MAGED2, HELLS, RFX5, POGZ, NOS2, SSUH2, RNF2, DDX19A, CHEK1, PAXIP1, MACF1, ACTL6A, SQSTM1, BRD2, OXSR1,
KMT2D, HNF4A, CLP1, TSG101, UBL4A, TRIM21, PSMB1, PRCC, PPP2R1B, VPS51, ANXA1, ATM, SRSF7, DOCK8, FASN, POLR1C, PSMD1, EIF3G, TGM3, HNRNPA2B1, CPSF4, ORC3, INO80D, PPP2R1A, RPLP0,
DDX3X, RPS25, VASP, FYTTD1, NELFB, RBM15, PSMD11, SNX2, FEN1, PAAF1, TRAP1, ARFGEF2, GTF2I, CHD3, ARF4, PFKM, KTI12, MVP, RPS21, CNOT3, USO1, BID, NCAPG, PLK1
